LRRC52-AS1
Homo sapiens, Enrichr library lncHUB lncRNA Co-Expression

Set type: genes whose expression correlates most with the named gene across public RNA-seq samples
Resource: https://amp.pharm.mssm.edu/lnchub/

Genes (100):
AFAP1L2, ANKS6, APLP2, ARMCX2, ARMCX3, ARMCX6, ATP13A4, BHLHE41, BMAL1, C1orf115, CDK5RAP2, CITED1, COL8A1, CRYGN, CST6, CTNNAL1, CTSB, DAPK2, DCSTAMP, DHRS3, DOCK3, DOCK9, DRC11, DTX4, DUSP6,
ECE1, ECRG4, ENTPD1, FRMD3, FSCN2, GABRB2, HHEX, HIRA, INHBB, INMT, ISCA2, ITGA9, KIAA1217, LCA5, LCN10, LCN12, LCN6, LCN8, LINC02881, LMO3, LONRF2, LPAR5, LRP5L, MGAT4C, MUC15,
NAB2, NELL2, NKX2-1, NOD1, NPC2, OR4D6, OR5A1, PDE5A, PDLIM4, PIN4, PLPP3, PNPLA5, PROS1, PRR15, PTPRM, RAB27A, RAPGEF3, RGL3, RNF146, RTL4, RXRG, S100A13, S100A5, SDC4, SFTA3,
SH3BGRL2, SHE, SHROOM4, SLC17A5, SLC27A6, SNX1, SNX5, SPRING1, ST3GAL5, SYT12, TCERG1L, TG, TMEM243, TRAK2, TRPC5, TSC22D1, TSHR, UACA, VSTM4, WDR86, ZBED2, ZCCHC12, ZDHHC2, ZNF430, ZNF486
